Organism: Homo sapiens
Source: GenCC gene-disease validity submissions

Genes (1):
- CAV3 (caveolin 3): supportive (autosomal dominant, Orphanet) PMID:11805270 PMID:18930476

Disease: distal myopathy, Tateyama type
Identifier: MONDO:0013686
